GO term: hydrolase activity, acting on carbon-nitrogen (but not peptide) bonds, in linear amides
Species: Bos taurus
Database: Gene Ontology annotations
Description: Catalysis of the hydrolysis of any non-peptide carbon-nitrogen bond in a linear amide.
Identifier: GO:0016811
Parent terms: is a hydrolase activity, acting on carbon-nitrogen (but not peptide) bonds
Child terms with annotated genes: peptide-N4-(N-acetyl-beta-glucosaminyl)asparagine amidase activity (1); N-acetylglucosaminylphosphatidylinositol deacetylase activity (1); beta-ureidopropionase activity (1); N4-(beta-N-acetylglucosaminyl)-L-asparaginase activity (1); amidase activity (3); aminoacylase activity (3); arylformamidase activity (1); glutaminase activity (6); N-acetylglucosamine-6-phosphate deacetylase activity (1); N-acetylmuramoyl-L-alanine amidase activity (4); N-acylsphingosine amidohydrolase activity (6); fatty acid amide hydrolase activity (4); pantetheine hydrolase activity (2); aspartoacylase activity (1); protein-malonyllysine demalonylase activity (1); protein deglycase activity (1); peptide deformylase activity (1); tubulin deacetylase activity (2); adenosine 5'-monophosphoramidase activity (4); N-(long-chain-acyl)ethanolamine deacylase activity (1); arylalkyl acylamidase activity (1); biotinidase activity (1); N-acetylglucosamine deacetylase activity (2); omega-amidase activity (1); protein-glutamine glutaminase activity (1); protein-N-terminal glutamine amidohydrolase activity (1); deaminated glutathione amidase activity (1); histone deacetylase activity, hydrolytic mechanism (10); protein decrotonylase activity (5); protein de-2-hydroxyisobutyrylase activity (2); protein asparagine deamidase activity (3)
Aspect: molecular function
Evidence codes: IBA biological aspect of ancestor; IEA electronic annotation; ISS sequence or structural similarity

Genes annotated directly (2):
- PM20D1 (peptidase M20 domain containing 1): enables, IBA; IEA; ISS
- ASPA (aspartoacylase): enables, IEA; IBA

Genes annotated directly: enables, IEA (7):
- BTD (biotinidase)
- NIT1 (nitrilase 1)
- NIT2 (nitrilase family member 2)
- NTAQ1 (N-terminal glutamine amidase 1)
- UPB1 (beta-ureidopropionase 1)
- VNN1 (vanin 1)
- VNN2 (vanin 2)

Further genes annotated to more specific terms (52):
CAD HDAC5 ACER3 HDAC7 AADAC HDAC2 HINT3 AGA HDAC8 ACER1 NDST1 LOC513210 AMDHD2 HINT2 NADSYN1 ASAH1 ACER2 PTER PARK7 ACY1 ASRGL1 PGLYRP3 FHIT HDAC3 CTPS1
PDF NGLY1 HDAC1 NAAA GLS GLS2 AFMID HDAC6 SIRT5 ASAH2 ASPG PIGL QRSL1 PGLYRP2 NTAN1 SIRT2 SIRT1 HINT1 TGM2 PGLYRP4 NDST4 ASNS HDAC9 PGLYRP1 FAAH
HDAC4 HDAC11
